Cervical Lymphadenitis
Homo sapiens, Harmonizome dataset DisGeNET Gene-Disease Associations

Link: https://www.disgenet.org/browser/0/1/0/C0149642
Set type: disease
Association: gene-disease associations curated from genetic association studies
Measurement: genetic association by data aggregation from genome-wide association and other genetic association studies

Genes (7):
CARD8, MEFV, IL1B, NLRP3, DEFB1, NLRP12, CRP
